Organism: Drosophila melanogaster
Source: FlyEnrichr library GO Biological Process GeneRIF Predicted zscore
Set type: genes predicted for the term from their co-expression with genes already linked to it

Genes (59):
AGO2 Als2 Atg2 atl bsf Chc cher Csk Cyfip dl Dp1 ema ens fray gammaCOP garz gig GM130 Hnf4 Hrs Ide Idgf3 kay Khc l(2)gd1
mbc mib1 Mondo mop Myo31DF mys Opa1 Orai PAPLA1 Pi3K92E Pi4KIIalpha Pvf2 RhoGEF2 Rip11 Rme-8 RtGEF Sap-r Sara sau SCAR sktl Slik spg SREBP stac
Stat92E Su(dx) subdued Tak1 Tango1 tefu mTor Uggt yata

Set: response to endoplasmic reticulum stress (GO:0034976)
